temperature-gated cation channel activity
Mus musculus, Gene Ontology annotations

Enables the transmembrane transfer of a cation by a channel that opens in response to a temperature stimulus (e.g. exposure to a temperature range different than the optimal temperature for that organism).

Identifier: GO:0097604
Synonyms: temperature gated cation channel activity; temperature-activated cation channel activity; temperature-dependent cation channel activity
Parent terms: is a monoatomic cation channel activity; is a temperature-gated ion channel activity
Aspect: molecular function
Evidence codes: IEA electronic annotation; ISO sequence orthology; ISS sequence or structural similarity

Genes annotated directly (2):
- Kcnk4 (potassium channel, subfamily K, member 4): enables, ISS; ISO
- Trpa1 (transient receptor potential cation channel, subfamily A, member 1): enables, ISS; IEA; ISO
